GOBP_REGULATION_OF_CELLULAR_RESPONSE_TO_INSULIN_STIMULUS
Homo sapiens, MSigDB 2026.2.Hs, GO biological process

regulation of cellular response to insulin stimulus

Exact source: GO:1900076

Members (67):
LEP, PPARG, FBXW8, MAPKAP1, GKAP1, MIR103A1, SORL1, PTPN11, CUL7, TRIB3, ECHDC3, PTPN1, PTPRE, PAK1, PRKAA1, ADIPOR1, PTPN2, NCOA2, C1QTNF12, SNX5, SORBS1, GSK3A, IL1B, CUL3, NCOA1,
KANK1, APPL2, MIR15B, MIR195, PID1, SLC27A4, MIR107, RPS6KB1, ENPP1, PRKCB, PIP4K2C, IGF2, PRKCZ, ATP2B1, GRB14, PRKCQ, INPP5K, PIP4K2A, ERFE, ZBTB7B, SIRT1, RBX1, GRB10, INS, KBTBD2,
BLVRB, CTSD, TNS2, MIR1271, UCN2, BGLAP, SOCS1, NCK1, PRKCD, AHSG, MSTN, NR1H4, GPLD1, IRS1, MTOR, OSBPL8, PIP4K2B
